Organism: Mus musculus
Source: Rat Genome Database disease ontology annotations
Evidence codes: IAGP association of genotype and phenotype; ISO sequence orthology

Genes annotated directly (2):
- Grn (granulin): IAGP from MouseDO; ISO from OMIM; ISO from ClinVar PMID:12459547; 1 more
- Tardbp (TAR DNA binding protein): IAGP from MouseDO

Disease: frontotemporal dementia 2
A frontotemporal dementia characterized by variable phenotypic expression typically including social, behavioral, or language deterioration, rather than memory or motor deficits and the presence of TARDBP-positive inclusions that has material basis in mutation in the GRN gene on chromosome 17q21.31.
Identifier: DOID:0060672
Synonyms: frontotemporal dementia with TDP43 inclusions, GRN-related; frontotemporal lobar degeneration with ubiquitin positive inclusions; FTD2; FTD-GRN; FTD-PGRN; FTDU
Parent terms: is a autosomal dominant disease; is a autosomal recessive disease; is a frontotemporal dementia
